Chymotrypsin (CTR)
Therapeutic Target Database, clinical trial target

Class: Peptidase

Drugs by highest clinical status
NDA filed: Pancrecarb (modulator)
Phase 3: CM-AT (modulator); Liprotamase (modulator)
Investigative: POP-1 (modulator); JBP-1 (modulator)
